Disease: autosomal recessive intellectual developmental disorder 71
Species: Xenopus tropicalis
Database: Alliance of Genome Resources disease annotations
Description: An autosomal recessive intellectual developmental disorder that has material basis in homozygous mutation in the ALKBH8 gene on chromosome 11q22.
Identifier: DOID:0081232
Synonyms: ALKBH8-RELATED CONDITION; autosomal recessive mental retardation 71; MRT71
Parent terms: is a autosomal recessive intellectual developmental disorder
Evidence codes: IEA electronic annotation

Associated genes (1):
- alkbh8 (alkB homolog 8, tRNA methyltransferase): implicated via orthology, IEA based on ALKBH8 (Hsa)
